GNG11 (Homo sapiens): relations recorded in curated interaction databases

GNG11 interacts with AMOTL2 (IntAct/BioGRID/HPRD) [PMID 16189514]; CEP44 (IntAct/BioGRID) [PMID 25416956, 32296183]; FOS (IntAct/BioGRID) [PMID 25416956]; GNAI3 (IntAct/BioGRID) [PMID 26186194, 28514442, 33961781]; GNB1 (BioGRID/HPRD) [PMID 7665596, 12486123, 12782285, 16301321, 19168127]; GNB2 (HPRD) [PMID 12486123]; GNB3 (BioGRID/HPRD) [PMID 12486123, 19168127]; GNB4 (BioGRID/HPRD) [PMID 12486123, 12782285]; GNG10 (HPRD) [PMID 12486123]; GNG12 (HPRD) [PMID 12486123]; GNG13 (HPRD) [PMID 12486123]; GNG2 (HPRD) [PMID 12486123]; GNG3 (HPRD) [PMID 12486123]; GNG4 (HPRD) [PMID 12486123]; GNG5 (HPRD) [PMID 12486123]; GNG8 (HPRD) [PMID 12486123]; GNGT1 (HPRD) [PMID 12486123]; GNGT2 (HPRD) [PMID 12486123]; IRF9 (HPRD) [PMID 16169070]; MEOX2 (IntAct/BioGRID) [PMID 25416956]; NME2 (HPRD) [PMID 12486123]; PDCL (IntAct/BioGRID) [PMID 28514442]; REP15 (IntAct/BioGRID) [PMID 32296183]; SMURF1 (BIND/IntAct/BioGRID/HPRD) [PMID 15761153, 25241761]; TUBA1B (HPRD) [PMID 12486123].
GNG11 interacts with ZHX1 (IntAct/BioGRID) [PMID 16169070].
GNG11 is in a complex with GNAI1 (CORUM) [PMID 25733868]; GNAS (CORUM) [PMID 25733868]; GNB1 (CORUM) [PMID 25733868]; GNB2 (CORUM) [PMID 25733868]; GNB3 (CORUM) [PMID 25733868]; GNB4 (CORUM) [PMID 25733868]; GNB5 (CORUM) [PMID 25733868].